# Acute intermittent porphyria ORPHA:79276

Organism: Homo sapiens
Source: Enrichr library Orphanet Augmented 2021
Set type: genes associated with a disease
Resource: http://www.orphadata.org/

Genes (101):
AHCY, AIMP2, ALG3, ARMC6, ASF1B, ATIC, AURKB, BANF1, BCL2L12, BCS1L, BYSL, C19orf48P, C1QBP, CCDC51, CCDC86, CCT7, CDC20, CDC45, CDCA5, CDCA8, CDK4, CENPW, CKS1B, CKS2, DCTPP1,
DPAGT1, DPH2, DTYMK, EEF2KMT, EIF3I, EIF5A, ERAL1, EXOSC5, FANCG, FARSA, FASTKD4, FBL, FEN1, FKBPL, GAR1, GMNN, HMBS, HSD17B10, IFRD2, KIF22, LRR1, LSM2, MCM7, METTL1, MIS18A,
MPV17L2, MRPL11, MRPL12, MRPL2, MRPL37, MRPL58, MRPS2, MTFP1, NHP2, NOB1, NOP16, NPM3, OIP5, PA2G4, PCNA, PDCD2L, PHB1, POC1A, POLD2, POP7, PPIH, PRMT5, PTTG1, RCC1, RFC2,
RNASEH2A, RNF26, RRP9, SAC3D1, SARS2, SHMT2, SNRPA, SNRPB, SNRPC, STOML2, TARBP2, TEDC2, THOC6, TIMM10, TK1, TRAIP, TUBG1, TUFM, TWNK, UBE2T, VPS25, WDR18, WDR4, WRAP53, ZC3HC1,
ZWINT
